Organism: Mus musculus
Source: miEAA, miRTarBase mature

microRNAs (2):
- mmu-let-7d-5p
- mmu-miR-124-3p

microRNA set: Drd3
